Organism: Drosophila melanogaster
Source: Alliance of Genome Resources curated wild-type expression

Genes expressed here (1):
- Con (Connectin): (embryonic stage 16, RNA in situ) PMID:1979146; (embryonic stage 16, RNA in situ) PMID:1363542; 2 more

Further genes annotated to more specific terms (2):
Antp, Ubx

Structure: embryonic thoracic neuromere
Any embryonic neuromere (FBbt:00052717) that is part of some thoracic segment (FBbt:00000016).
Identifier: FBbt:00001088
Parent terms: is a embryonic VNC neuromere; is a thoracic neuromere; part of embryonic thoracic segment
Child terms with annotated genes: embryonic prothoracic neuromere (1); embryonic mesothoracic neuromere (1); embryonic metathoracic neuromere (2)
